protein localization to Golgi apparatus
Homo sapiens, Harmonizome dataset GO Biological Process Annotations 2023

A process in which a protein is transported to, or maintained in, a location within the Golgi apparatus. (Gene Ontology, GO_0034067)

Link: http://amigo.geneontology.org/amigo/term/GO_0034067
Set type: biological process
Association: gene-biological process associations from curated gene annotations
Measurement: association by literature curation

Genes (29):
- ARFRP1 (ARF related protein 1)
- ARL1 (ARF like GTPase 1)
- ARL5A (ARF like GTPase 5A)
- ARL5B (ARF like GTPase 5B)
- ARL5C (ARF like GTPase 5C)
- BICD2 (BICD cargo adaptor 2)
- COG7 (component of oligomeric golgi complex 7)
- CSNK1D (casein kinase 1 delta)
- GAK (cyclin G associated kinase)
- GBF1 (golgi brefeldin A resistant guanine nucleotide exchange factor 1)
- GBP5 (guanylate binding protein 5)
- GCC2 (GRIP and coiled-coil domain containing 2)
- GOLPH3 (golgi phosphoprotein 3)
- IFT20 (intraflagellar transport 20)
- LACRT (lacritin)
- OBSL1 (obscurin like cytoskeletal adaptor 1)
- OPTN (optineurin)
- PAQR3 (progestin and adipoQ receptor family member 3)
- RAB33B (RAB33B, member RAS oncogene family)
- RAB6A (RAB6A, member RAS oncogene family)
- RAB6B (RAB6B, member RAS oncogene family)
- RIPOR1 (RHO family interacting cell polarization regulator 1)
- SORL1 (sortilin related receptor 1)
- SYS1 (SYS1 golgi trafficking protein)
- TMED10 (transmembrane p24 trafficking protein 10)
- VPS13A (vacuolar protein sorting 13 homolog A)
- VPS13C (vacuolar protein sorting 13 homolog C)
- VPS13D (vacuolar protein sorting 13 homolog D)
- ZDHHC15 (zDHHC palmitoyltransferase 15)
